# diphthine methylesterase activity

Organism: Caenorhabditis elegans
Source: Gene Ontology annotations
Aspect: molecular function
Evidence codes: IEA electronic annotation

Catalysis of the reaction: diphthine methyl ester + H2O = diphthine + H+ + methanol.

Genes annotated directly (1):
- dph-7 (WD_REPEATS_REGION domain-containing protein;methylated diphthine methylhydrolase): enables, IEA

Identifier: GO:0061685
Parent terms: is a carboxylic ester hydrolase activity
